# ubiquitin ligase inhibitor activity

Organism: Homo sapiens
Source: Harmonizome dataset GO Molecular Function Annotations 2023
Set type: molecular function
Association: gene-molecular function associations from curated gene annotations
Measurement: association by literature curation

Genes (8):
FBXO5, RPL11, RPL17, RPL37, RPL5, RPS15, RPS20, RPS7

Link: http://amigo.geneontology.org/amigo/term/GO:1990948
